Organism: Homo sapiens
Source: Harmonizome dataset GO Biological Process Annotations 2023
Set type: biological process
Association: gene-biological process associations from curated gene annotations
Measurement: association by literature curation

Genes (24):
DKK3, FOXE1, GCM2, GLI2, HESX1, HOXD3, MDK, NF1, NKX2-1, NKX2-5, NR0B1, PAX8, SALL1, SIX1, SIX3, SOX2, SOX3, STRA6, TBX1, TG, TGFBR1, WNT11, WNT4, WT1

Gene list: endocrine system development
Link: http://amigo.geneontology.org/amigo/term/GO_0035270
